Organism: Homo sapiens
Source: Harmonizome
Phenotype-causing gene mutations of human phenotypes from disease knowledgebases

diffuse hepatic steatosis: ACOX1
  A diffuse form of hepatic steatosis. (Human Phenotype Ontology, HP_0006555)
renal hamartoma: CDKN1B, DIS3L2, TSC1, TSC2
  A disordered proliferation of mature tissues that are native to the kidneys. (Human Phenotype Ontology, HP_0008696)
obsessive-compulsive trait: DMPK, FMR1, PANK2
  The presence of one or more obsessive-compulsive personality traits. Obsessions refer to persistent intrusive thoughts, and compulsions to intrusive behaviors, which the affected person experiences as involuntary, senseless, or repugnant. (Human Phenotype Ontology, HP_0008770)
prolactin deficiency: PROP1
  A reduced ability to secrete prolactin, a protein hormone that is secreted by lactotrophs in the anterior pituitary and that stimulates mammary gland development and milk production. (Human Phenotype Ontology, HP_0008202)
c8 deficiency: C8A, C8B
small intestine carcinoid: APC
clitoral hypertrophy: HCCS, KAT6B, ORC6
  Hypertrophy of the clitoris. (Human Phenotype Ontology, HP_0008665)
cleft at the superior portion of the pinna: GNAI3, PLCB4
  This term is used for Auriculocondylar syndrome (MIM:602483). Not clear if there is a clean delineation against cleft helix. (Human Phenotype Ontology, HP_0008537)
sclerosis of skull base: ANKH, FLNA, LBR, PTDSS1, SETBP1, TGFB1
  Increased bone density of the skull base without significant changes in bony contour. (Human Phenotype Ontology, HP_0002694)
chronic atrophic gastritis: AIRE, CDH1, KRAS
  A form of chronic gastritis associated with atrophic gastric mucous membrane. (Human Phenotype Ontology, HP_0002582)
partial duplication of the phalanges of the 3rd finger: FGFR2, TWIST1
  A partial duplication, depending on severity leading to a broad or bifid appearance, affecting one or more of the phalanges of the 3rd finger. As opposed to a complete duplication there is still a variable degree of fusion between the duplicated bones. (Human Phenotype Ontology, HP_0009961)
retinal hemorrhage: ABCC6, COL4A1, DNM2, IKBKG, TREX1
  Hemorrhage occurring within the retina. (Human Phenotype Ontology, HP_0000573)
dysplastic distal thumb phalanges with a central hole: GLI3
widened distal phalanges: COL11A1, FLNB
retinal arteriolar tortuosity: COL4A1
  The presence of an increased number of twists and turns of the retinal arterioles. (Human Phenotype Ontology, HP_0001136)
aplasia/hypoplasia involving the shoulder musculature: RBM8A, SALL4
  Absence or underdevelopment of the muscles of the shoulder. (Human Phenotype Ontology, HP_0001464)
decreased corneal reflex: ELP1
  An abnormally reduced response to stimulation of the cornea (by touch, foreign body, blowing air). The corneal reflex (also known as the blink reflex, normally results in an involuntary blinking of the eyelids. (Human Phenotype Ontology, HP_0008000)
spontaneous, recurrent epistaxis: ACVRL1, ENG, GDF2
small pituitary gland: HS6ST1
  An abnormally decreased size of the pituitary gland. (Human Phenotype Ontology, HP_0012506)
hemifacial hypoplasia: SIX5
  Unilateral underdevelopment of the facial tissues, including muscles and bones. (Human Phenotype Ontology, HP_0011332)
abnormality of the coccyx: TBX15, TRPV4
  An abnormality of the coccyx. (Human Phenotype Ontology, HP_0008519)
accessory spleen: ESCO2, HYLS1, MKS1, MYCN
  An accessory spleen is a round, iso-echogenic, homogenic and smooth structure and is seen as a normal variant mostly on the medial contour of the spleen, near the hilus or around the lower pole. This has no pathogenic relevance. (Human Phenotype Ontology, HP_0001747)
pulmonary venoocclusive disease: BMPR2
  OMIM mapping confirmed by DO. [SN]. (Human Disease Ontology, DOID_5453)
spinal hemangioblastoma: VHL
  A 'hemangioblastoma of the spinal cord. (Human Phenotype Ontology, HP_0009713)
respiratory alkalosis: ASL, ASS1, CA5A, CPS1, OTC
  Alkalosis due to excess loss of carbon dioxide from the body. (Human Phenotype Ontology, HP_0001950)
diffuse leukoencephalopathy: LMNB1
impaired epinephrine-induced platelet aggregation: PLAU
  Abnormal response to epinephrine as manifested by reduced or lacking aggregation of platelets upon addition of epinephrine. (Human Phenotype Ontology, HP_0008148)
polyarticular arthritis: MEFV
short 3rd finger: COL2A1, GDF5
  Hypoplastic/small 3rd (middle) finger. (Human Phenotype Ontology, HP_0009461)
map-dot-fingerprint corneal dystrophy: TGFBI

Collection: HPO Gene-Disease Associations
